# adenylate cyclase-modulating G protein-coupled receptor signaling pathway

Organism: Homo sapiens
Source: miEAA, miRPathDB GO Biological process mature

microRNAs (2):
- hsa-miR-3177-3p
- hsa-miR-3927-5p
